# Igf2bp1

Organism: Mus musculus
Source: miEAA, NPInter mature

microRNAs (16):
mmu-miR-129-1-3p, mmu-miR-129-2-3p, mmu-miR-1946a, mmu-miR-1961, mmu-miR-196a-5p, mmu-miR-196b-5p, mmu-miR-1b-5p, mmu-miR-291a-3p, mmu-miR-294-3p, mmu-miR-295-3p, mmu-miR-302a-3p, mmu-miR-302b-3p, mmu-miR-302c-3p, mmu-miR-302d-3p, mmu-miR-6240, mmu-miR-98-5p
